Set: regulation of dopamine metabolic process
Species: Homo sapiens
Database: Harmonizome dataset GO Biological Process Annotations 2025
Description: Any process that modulates the frequency, rate or extent of the chemical reactions and pathways involving dopamine. (Gene Ontology, GO_0042053)
Link: http://amigo.geneontology.org/amigo/term/GO:0042053
Set type: biological process
Association: gene-biological process associations from curated gene annotations
Measurement: association by literature curation

Genes (8):
- ALDH2 (aldehyde dehydrogenase 2 family member)
- CHRNB2 (cholinergic receptor nicotinic beta 2 subunit)
- DRD4 (dopamine receptor D4)
- HPRT1 (hypoxanthine phosphoribosyltransferase 1)
- HTR1A (5-hydroxytryptamine receptor 1A)
- ITGAM (integrin subunit alpha M)
- ITGB2 (integrin subunit beta 2)
- PRKN (parkin RBR E3 ubiquitin protein ligase)
